# RFX5

Organism: Homo sapiens
Source: Harmonizome dataset Pathway Commons Protein-Protein Interactions
Set type: interacting protein
Association: protein-protein associations from low-throughput or high-throughput protein-protein interaction data
Measurement: association by data aggregation

regulatory factor X, 5 (influences HLA class II expression). A lack of MHC-II expression results in a severe immunodeficiency syndrome called MHC-II deficiency, or the bare lymphocyte syndrome (BLS; MIM 209920). At least 4 complementation groups have been identified in B-cell lines established from patients with BLS. The molecular defects in complementation groups B, C, and D all lead to a deficiency in RFX, a nuclear protein complex that binds to the X box of MHC-II promoters. The lack of RFX binding activity in complementation group C results from mutations in the RFX5 gene encoding the 75-kD subunit of RFX (Steimle et al., 1995). RFX5 is the fifth member of the growing family of DNA-binding proteins sharing a novel and highly characteristic DNA-binding domain called the RFX motif. Multiple alternatively spliced transcript variants have been found but the full-length natures of only two have been determined. [provided by RefSeq, Jul 2008] (NCBI Entrez Gene Database, 5993)

Genes (519):
WDR18, SNW1, SRP54, ROCK2, TMOD3, ILF2, SETX, TRIP13, SNRNP200, YLPM1, EHMT1, PSMC2, DYNC1LI2, CCT8, SENP3, KDM1A, BRD2, ARGLU1, EHD4, ANAPC1, NUP107, RBMX, INTS6, ARID1A, CCT3,
SMARCC2, SPEN, ARFIP1, USP10, MELK, POLR3E, STAG2, TARDBP, RALY, LRRC40, EIF4A1, ZC3HC1, DDX6, ANXA7, CWC15, SEC24C, RBMS1, HNRNPH1, USP24, AURKB, SMARCAD1, SNRPD1, HSPD1, SMARCA5, UPF1,
SHROOM3, DDX42, FAF1, DDX41, U2AF2, CCT2, PSMD13, PSMC3, SMARCE1, USP39, RPS13, PLK1, RUVBL1, DYNC1H1, MYC, RNF32-DT, PRPF3, HDAC4, SLIRP, CAPG, ELF2, SRSF1, ENAH, PSMC6, SHC1,
PSMD11, ACTR2, CDKN2AIP, MATR3, SNRNP40, SNAPC4, NCAPD2, PLEC, MVP, TUBGCP4, CCT4, RFC4, SMN2, CTNNA1, HSPA5, DEPDC7, NELFB, MAGEE2, SNX12, HIC2, COPS5, ERAL1, SIN3A, COPA, LMO7,
UBC, PUM1, ARHGEF2, ABCF3, NDC80, PTBP2, TBL1XR1, PSMD12, EPB41L3, MTA3, DOCK5, HSPA8, SF3A1, BZW1, SEC23A, FEN1, BRD8, LAS1L, MAX, COPB1, ETF1, MAD1L1, UBE2S, RPL22, MYH9,
IQGAP1, HLTF, GSDME, CDC16, SF3A2, EPS8L2, SMC4, INTS3, HSPB1, COPG2, TUBG1, NCOR1, ITPK1, CUL1, TSG101, CNOT3, CLINT1, UCHL5, SART1, CDC23, RBBP5, GMPS, EXOC5, BUB3, TRIM21,
FERMT1, HBS1L, CLASP1, PDLIM7, HIRA, EPPK1, EIF3B, EHD1, DCTN2, CKAP5, ETV6, RNF17, TCP1, PICALM, SNX2, IPO9, TIAL1, NCAPH, BRD7, PNN, DNM1L, RCOR1, PFKM, SMC3, RAVER1,
RBM45, TNPO1, EIF4A2, BCAS2, CNOT1, UPF2, RACGAP1, UMPS, EXOC2, TLN2, NUF2, FANCI, KPNB1, GNB3, PSMD1, GTF3C5, TLN1, GOLGB1, DIDO1, HSPA12A, RPL31, EDC4, TUBA4A, TMPO, VPS36,
XRN2, NDUFA2, EIF4A3, SUPT16H, DDX39B, BRD4, SMC1A, SUGT1, TRIM28, MACF1, SRSF4, RBBP7, SNRPE, TRMT1L, SMARCD1, NIBAN2, NIPBL, STAT3, MRPL53, MLLT1, HNRNPF, HDLBP, VPS33A, SNRPD3, PHGDH,
MED16, SF3B3, CDV3, VPS51, PCBP1, DDX17, VIM, RFC5, DDX3X, ORC2, CARD10, POLD1, TUBB, EIF2D, NUP155, EEF1A1, WRNIP1, NPM1, PRPF6, KIF2C, CCT5, RANBP2, ARHGEF1, FASN, ACTB,
ELAVL1, INTS8, MRE11, AKAP8, SMCHD1, SFI1, SRPRB, CSTF3, NDUFA7, EIF2B4, CHD8, EIF5B, PPFIA1, EIF3I, PARVA, SCAF8, CPSF3, INTS1, CSE1L, SRP72, LENG9, AP1B1, RFX1, FHOD1, TRAP1,
DDX19B, HNRNPA2B1, ERCC6L, KIF21A, PFKP, SRP68, GULP1, CDC73, EIF3G, MTREX, NBN, BID, PSMD3, RBBP4, IPO7, RFXAP, MED4, NSUN5, RANGAP1, UBL4A, PARVB, NONO, CNOT10, MSH2, RUVBL2,
PARP1, CDC27, SNRPA, TWF1, SIN3B, GNAS, ANAPC7, ANXA11, DNM2, CCNB1, RXRB, LIMS1, UBA5, PTBP3, GAPDH, EXOSC10, RBM4, KANSL1, EXOC4, RPS6KA4, BTAF1, EXOC7, DRG1, NACC1, RBM7,
ANLN, MED12, MYO15B, UBE2M, PSMC1, HUWE1, KPNA2, HNRNPK, RFXANK, NRG1, NUDC, PKN2, MYBBP1A, RAD50, MDN1, SNRNP70, CHEK1, GPS2, NSF, HSP90B1, RBM39, STK24, ELP1, PPM1D, BAZ1A,
HSP90AB1, PRCC, THRAP3, SCYL2, RFC3, CIITA, SRRM1, USO1, PSTPIP2, HIP1R, NF1, PAK4, TUBGCP2, TPX2, PRKDC, ACTL6A, RIF1, WDR33, CDC20, SF3B1, GCN1, HNRNPU, XPO5, VPS33B, UBN1,
TRUB1, TUBA1C, DDX5, PCNT, GATAD2A, SYMPK, HNRNPM, PSMC5, HELLS, YWHAE, COPG1, KHDRBS1, MAP7, PCBP2, IPO5, CHERP, GEMIN6, NFKB2, PPP1CA, NUP93, CDK9, HDAC1, UNC45A, DSP, TAF1,
ARCN1, PRP4K, LRRC1, GTF2I, SSUH2, RBM17, U2AF1, DDB1, SMC2, POLR1C, SRSF7, DDX39A, LRWD1, DYNC1LI1, MARK2, BUB1B, DIAPH1, GTPBP1, MPP2, LMNA, CCT6A, U2SURP, ABCF1, SMARCB1, HSP90AA1,
SREK1, MAP2K4, MED12L, PRPF19, TAF5L, RPL24, TANC2, DDX47, SFPQ, STAB1, SPTBN1, PPP2R1A, LSM7, DTYMK, DMAP1, SCRIB, OXSR1, MTA2, AFG2A, TAF15, RFC2, THAP1, TUBB4B, POLR3D, EIF2S3,
DDX19A, HNRNPC, SMARCC1, ORC3, MAP2K7, RPLP0, EWSR1, BCLAF1, TPR, NAT10, CAPZA1, CHD1L, PELO, SEH1L, PRPF8, KIF11, RTCB, MSH6, ACTR1A, FUS, CPSF2, EFTUD2, KNL1, COPB2, RPS19,
CDC5L, TNFAIP2, ZBTB7C, RPS6KB2, HDAC2, BUB1, GTF3C2, CTNND1, FANCD2, HSPA6, SF3A3, YEATS4, DNAJA1, GEMIN4, ANAPC2, TRRAP, ECT2, RPL13, SUMO1, CCT7, DOCK8, PTBP1, SPTAN1, UBE2N, RNF130,
PLRG1, EIF4G2, CNOT12, KIF4A, ERCC1, PSMD2, HAUS7, AHNAK, RAD18, PSMC4, ZNF638, SF3B2, CPSF7, ANKRA2, ADNP, SEPTIN9, TUBGCP3, SNRPA1, NUDT21

Link: http://www.ncbi.nlm.nih.gov/gene/5993
